Organism: Homo sapiens
Source: Harmonizome dataset HuBMAP ASCT+B Annotations
Set type: cell type
Association: gene-cell type associations from curated genetic association studies
Measurement: association by various assays and literature curation

Genes (12):
- CD163 (CD163 molecule)
- CD53 (CD53 molecule)
- CD68 (CD68 molecule)
- CORO1A (coronin 1A)
- CYP27A1 (cytochrome P450 family 27 subfamily A member 1)
- FABP4 (fatty acid binding protein 4)
- MARCO (macrophage receptor with collagenous structure)
- MRC1 (mannose receptor C-type 1)
- MT1E (metallothionein 1E)
- PPARG (peroxisome proliferator activated receptor gamma)
- PTPRC (protein tyrosine phosphatase receptor type C)
- SIGLEC1 (sialic acid binding Ig like lectin 1)

Gene set: Respiratory system_CT1_alveolar macrophage MT-positive
Link: http://purl.obolibrary.org/obo/CL_4033042
